Organism: Mus musculus
Source: miEAA, GO Annotations indirect mature

microRNAs (87):
mmu-miR-1192, mmu-miR-1195, mmu-miR-1199-5p, mmu-miR-129-1-3p, mmu-miR-129-2-3p, mmu-miR-129-5p, mmu-miR-139-5p, mmu-miR-148a-3p, mmu-miR-148b-3p, mmu-miR-150-5p, mmu-miR-152-3p, mmu-miR-188-5p, mmu-miR-1896, mmu-miR-1897-3p, mmu-miR-1897-5p, mmu-miR-1912-3p, mmu-miR-1933-3p, mmu-miR-1946a, mmu-miR-1955-3p, mmu-miR-1960, mmu-miR-1971, mmu-miR-1981-5p, mmu-miR-1a-3p, mmu-miR-1b-5p, mmu-miR-204-5p,
mmu-miR-211-5p, mmu-miR-24-3p, mmu-miR-290a-5p, mmu-miR-292a-5p, mmu-miR-298-5p, mmu-miR-3064-5p, mmu-miR-3066-5p, mmu-miR-3071-5p, mmu-miR-3082-5p, mmu-miR-3085-3p, mmu-miR-3087-3p, mmu-miR-3089-5p, mmu-miR-3090-3p, mmu-miR-3098-3p, mmu-miR-3102-3p, mmu-miR-3110-5p, mmu-miR-3113-5p, mmu-miR-329-3p, mmu-miR-3470a, mmu-miR-3470b, mmu-miR-3473d, mmu-miR-362-3p, mmu-miR-375-3p, mmu-miR-432, mmu-miR-434-3p,
mmu-miR-453, mmu-miR-466b-3p, mmu-miR-466c-3p, mmu-miR-466f-3p, mmu-miR-466g, mmu-miR-466i-3p, mmu-miR-466m-3p, mmu-miR-466o-3p, mmu-miR-466p-3p, mmu-miR-466q, mmu-miR-470-5p, mmu-miR-484, mmu-miR-495-3p, mmu-miR-509-3p, mmu-miR-509-5p, mmu-miR-5113, mmu-miR-5119, mmu-miR-5123, mmu-miR-5125, mmu-miR-5127, mmu-miR-5135, mmu-miR-546, mmu-miR-665-3p, mmu-miR-673-5p, mmu-miR-674-5p,
mmu-miR-683, mmu-miR-694, mmu-miR-709, mmu-miR-742-3p, mmu-miR-759, mmu-miR-764-5p, mmu-miR-804, mmu-miR-873a-5p, mmu-miR-876-5p, mmu-miR-877-5p, mmu-miR-881-3p, mmu-miR-883a-5p

microRNA set: structural constituent of ribosome (GO:0003735)
